Gene set: chromatin insulator sequence binding (GO:0043035)
Species: Drosophila melanogaster
Database: FlyEnrichr library GO Molecular Function 2018
Set type: genes annotated to a Gene Ontology molecular function

Genes (15):
insv, ZIPIC, Elba2, Ibf2, Cp190, Elba1, BEAF-32, l(3)mbt, Ibf1, CTCF, HIPP1, pita, su(Hw), e(y)2, dwg
